microRNA set: GO0002080 acrosomal membrane
Species: Homo sapiens
Database: miEAA, miRWalk GO mature

microRNAs (18):
hsa-miR-1-3p, hsa-miR-103a-3p, hsa-miR-124-3p, hsa-miR-148b-3p, hsa-miR-15b-3p, hsa-miR-199a-3p, hsa-miR-199a-5p, hsa-miR-26a-5p, hsa-miR-26b-5p, hsa-miR-328-3p, hsa-miR-335-5p, hsa-miR-34b-5p, hsa-miR-34c-5p, hsa-miR-361-5p, hsa-miR-423-3p, hsa-miR-7-5p, hsa-miR-92a-3p, hsa-miR-93-5p
